ZNF362 (zinc finger protein 362)
Homo sapiens, ChEA3 tissue library, urinary

Content: genes co-expressed with the factor in samples of this tissue

Co-expressed genes (300):
SSBP3, NR2F2, NR2F1, HOXD4, SMO, ATN1, PKDCC, CRTC1, HOXC10, HOXC4, PTMS, ZNF423, SIX5, CNTFR, MLLT1, SOBP, SLC22A17, AC009336.19, SEMA6C, RTL5, RAB11B, JUND, HOXD9, PCIF1, ELFN1,
PTOV1, HOXD10, PAX2, SSBP4, MEIS2, FOXP4, FOXC2, COL26A1, ZNF467, PCGF2, BOC, FIZ1, HOXA5, MBD6, ERF, AUTS2, MEX3A, WT1, TCEA2, ITM2C, PIANP, EFS, INTS15, MDK, RNF44,
SRF, TMEM178A, ANO8, HOXC6, UNCX, HOXC5, H1-10, CCDC88C, IL11RA, GPR173, ZNF618, FBN3, SMARCD3, PCBP4, HOXB5, TEAD2, HOXD11, DTX3, SHC2, NFATC4, PLPPR3, TSPOAP1, TTC28, ROR2, INPPL1,
EBF4, EVL, BAHCC1, TSC2, RFX1, CDH20, SOX12, PCDHGC3, OR51A9P, PCED1A, EYA1, ADGRL1, MEIS1, LRCH4, ZSCAN1, SYNGAP1, DDAH2, BTBD2, SPSB3, RARA, SF1, CTDSP1, ST8SIA2, SIX2, TRIL,
HOXA3, MFAP2, PACS2, SAMD11, ARHGAP33, PATZ1, B4GALNT4, KCNH2, ADAMTS10, REC8, DPP6, ITGA8, CLIP3, NAB2, EMID1, MED25, LRRC4B, MARCKSL1, PHF2, CPAMD8, TBKBP1, FGD1, CROCC, PRKACA, UBALD1,
C20orf96, MAP2K7, USF2, UNK, HEXD, BMPER, TMEM94, DNMT3A, ZNF358, PABPN1, ATXN7L2, ZBTB46, NCAM1, RERE, TRABD2B, PALM, HOXB6, LMX1B, CACHD1, SPPL2B, SCX, MAGED4B, KLHL14, GDNF, CTXN1,
PIP5K1C, IFT140, MIDN, IKZF4, DYRK1B, UNC5B, MARK4, PRR36, CPXM1, EHMT2, COL9A2, SHISA3, MIB2, AKAP8L, ATAT1, GLI1, NREP, DMPK, UBTF, NNAT, CXXC5, EFNB3, IP6K2, GPC3, MXD4,
RING1, BCL9, COL9A1, ZNF827, KAT5, MEX3D, FBRSL1, HDAC5, NOVA1, FAM171A2, CIRBP, ZSCAN18, BICRA, ECEL1, CUX1, BRSK1, ADGRA2, CLASRP, HMG20B, UNC5C, SLIT1, MEST, NPAS4, GIGYF1, ZNF821,
RSPO1, GNAS, ULK1, ID3, NOP53, PTK7, NEO1, C1QTNF4, FAM193B, PIAS4, IRF2BPL, MATCAP1, LYPD1, COL13A1, GABBR1, JUN, CCDC102A, PLEKHG2, FZD2, SCARF2, BCL7A, ING4, HOXD3, DLG4, GAL3ST3,
DVL3, NFYC, TGIF2, DCAF5, TCF7L1, SH2B1, MEOX1, WASF3, KNDC1, ZNF580, MMP23B, ZNF513, ARHGAP39, EVA1B, AHDC1, ARHGEF17, TMEM100, SPSB4, ZNF76, ALDH1A2, COL2A1, YJU2B, CIC, LDB1, ARGLU1,
CD248, SEPTIN6, AC138969.4, PRRT2, SCNN1D, DCLK2, SMARCA4, PRSS50, CCDC92, DCHS1, PTPRA, ELAVL4, APBB3, AGER, BRD3, FGF17, TTYH3, KDM2B, NCOA5, PHF1, RP11-57G22.1, CACNA1H, PRDM11, CDH24, MAMSTR,
NRXN2, KB-1269D1.8, MTA1, TSHZ1, MVB12B, ARHGEF40, PBX2, HIC1, MMP23A, EMILIN1, MACROH2A2, SAMD1, SPOCK2, KLHL22, ETV4, GATA5, FGFR2, DBN1, ADAMTS7, TMEM8B, PLD3, ZNF517, TOB2, EFEMP2, ZNF516
